Phenotype: abnormal social investigation
Species: Rattus norvegicus
Database: Rat Genome Database, Mammalian Phenotype annotations
Description: altered behavior of animals to approach and examine conspecifics
Identifier: MP:0001360
Parent terms: is a abnormal social/conspecific interaction behavior
Child terms with annotated genes: abnormal response to social novelty (3); abnormal social recognition (1); decreased social investigation (1)

Genes whose perturbation gives this phenotype (3):
- Drd1 (dopamine receptor D1): PMID:27483345
- Nlgn3 (neuroligin 3): PMID:28958035
- Shank2 (SH3 and multiple ankyrin repeat domains 2): PMID:29970986

Further genes annotated to more specific terms (3):
- Fmr1 (fragile X messenger ribonucleoprotein 1)
- Gad1 (glutamate decarboxylase 1)
- Mecp2 (methyl CpG binding protein 2)
